# gga-miR-193b-3p

Organism: Gallus gallus
Source: miRDB v6.0
Method: targets predicted by MirTarget, scored from 50 to 100; a score above 80 is most likely real

Predicted targets, score 80 to 90 (38):
ARFIP1, CBP8V2A, CBP8W2A, CCAR1, CLSTN1, CTDSPL2, DGKD, EPAS1, FAM126A, FAT4, FOXK1, FRMD4B, FRMD6, GRB7, GZF1, HDAC1, HOXD13, JAK2, KCTD2, KRAS, NOVA1, OTX2, PDE5A, PDP1, PLEKHO2,
RASSF7, RGL1, SIAH1, SLC30A10, SLC35E1, ST6GALNAC5, TBL1XR1, TGFB2, UBP1, VEGFRKDRL, WDR62, ZMAT3, ZNF385B

Predicted targets, score 90 to 100 (13):
- CDC50A (cell division cycle 50 P4-ATPase accessory subunit A)
- MAPK10 (mitogen-activated protein kinase 10)
- FLI1 (Fli-1 proto-oncogene, ETS transcription factor)
- RUNX1T1 (RUNX1 translocation partner 1)
- SEMA4D (semaphorin 4D)
- IL17RD (interleukin 17 receptor D)
- FHDC1 (FH2 domain containing 1)
- TNFRSF21 (TNF receptor superfamily member 21)
- TXLNG (taxilin gamma)
- IMPA1 (inositol monophosphatase 1)
- DCAF7 (DDB1 and CUL4 associated factor 7)
- CNOT6 (CCR4-NOT transcription complex subunit 6)
- FCHSD2 (FCH and double SH3 domains 2)

Transcript models since retired from RefSeq, score 80 or more (25):
XM_415687 XM_015286727 XM_004941236 XM_015285144 XM_015295122 XM_015281742 XM_001234658 XM_004941237 XM_015299253 XM_015299245 XM_015282771 XM_015282932 XM_015281439 XM_015288813 XM_015282776 XM_414938 XM_015281434 XM_015282770 XM_004941239 XM_004941238 XM_015299243 XM_015282931 XM_015299246 XM_420631 XM_015299244
